Organism: Mus musculus
Source: RegNetwork

Targets (3):
- Hnf1b (HNF1 homeobox B)
- Neurog3 (neurogenin 3)
- Pdx1 (pancreatic and duodenal homeobox 1)

Regulator: Onecut1 (one cut domain, family member 1)
